basement membrane collagen trimer
Homo sapiens, Harmonizome dataset COMPARTMENTS Text-mining Protein Localization Evidence Scores

Any collagen timer that is part of a basement membrane. (Gene Ontology, GO_0098651)

Set type: cellular component
Association: protein-cellular component associations from automated text-mining of biomedical literature
Measurement: association by text-mining

Genes (208):
NID1, FN1, NID2, COL18A1, TNC, LAMB2, COL8A1, LRRC17, COL8A2, ITGA5, COL4A1, HSPG2, COL6A5, MMP2, SEBOX, TGFB1, COL15A1, CD44, MMP9, COL4A3, TGFB2, COL4A5, PKDCC, CHST6, SDC2,
COL4A4, MMP1, C1QC, DCN, FGF7, CFC1, COL4A2, TIMP1, KHDRBS3, TFPI2, TJP1, TNFAIP6, MMP14, TIMP2, LSAMP, PLA2G5, MATN2, IBSP, THBS1, MAFB, APOD, ZNF627, CD34, COL5A2, H2BC15,
CCN2, CBLN1, KRT12, F8, ITGB3, SELL, ALPG, ALPL, SULF1, ALPP, POSTN, UBL7, ITGB1, HAPLN1, SPARC, VWF, TGFB3, MMP7, CNTN1, CD74, RUNX2, PLG, ALB, ITGA6, IGFBP7,
KRT3, COL11A1, FBLN1, TGFBI, ITGA2, COL5A1, COL4A6, UBIAD1, FBLN2, KRT15, ACE, PLAT, VSX1, B3GALT6, ADM, VCAN, FGF2, B3GAT1, LAMC1, PCNA, ITGA4, CCN3, FANCB, CD68, COL14A1,
SERPINH1, PLAU, THY1, FGF1, HBA1, TINAGL1, BGLAP, HBA2, EFNA3, MAP3K5, IGBP1, FBXL20, SLC2A1, CLEC2B, MMP3, FBN2, LAMA2, PLA2G2A, VEGFA, IVL, TYK2, ITGB7, ITGB8, ITGB6, EDA,
SMAD2, KDR, LAMC2, VCL, EMCN, CDK6, BMP7, IGFBP5, CLDN1, CLDN7, B3GLCT, MYOF, IL6, MPV17, TIMP3, RENBP, ITGB4, KLK14, LAMA3, VCAM1, ITGB2, ICAM1, AKR1B1, KRT17, IGF1,
LAMA5, SMAD7, ITGA7, GDF10, MYOC, FGF9, CDH2, CRYAB, ITGA1, PDGFA, EIF2AK3, TNF, KERA, HBEGF, LOX, MFAP2, SPP1, GOT1, BGN, MCRIP2, HOXB2, IL1B, MMP28, KRT14, HCCAT5,
SERPINE1, COL12A1, ETV5, CCL11, RBP2, CD79A, NCAM1, CTSD, EMX2, CDH1, COL1A1, GIPR, TYMP, EFS, FLG, CYP19A1, DSG3, PLA2R1, KRT8, IGF2, PGM5, RARA, CDKN1B, LGALS3, CTBS,
MIB1, GOT2, SEMA5A, GGT2P, KRT5, CSN1S1, KRT4, ACTG1
